ribulose-bisphosphate carboxylase activity
Arabidopsis thaliana, Gene Ontology annotations

Catalysis of the reaction: 2 (2R)-3-phosphoglycerate + 2 H+ = CO2 + D-ribulose 1,5-bisphosphate + H2O.

Identifier: GO:0016984
Synonyms: D-ribulose 1,5-diphosphate carboxylase activity; D-ribulose-1,5-bisphosphate carboxylase activity; diphosphoribulose carboxylase activity; ribulose 1,5-bisphosphate carboxylase activity; ribulose 1,5-bisphosphate carboxylase/oxygenase activity; ribulose 1,5-diphosphate carboxylase activity
Parent terms: is a carboxy-lyase activity
Aspect: molecular function
Evidence codes: IEA electronic annotation

Genes annotated directly: enables, IEA (7):
- AT2G07732 (Ribulose bisphosphate carboxylase large chain, catalytic domain-containing protein)
- AtMg00280
- rbcL (ribulose-1,5-bisphosphate carboxylase/oxygenase large subunit)
- RBCS1A (ribulose bisphosphate carboxylase small chain 1A)
- RBCS1B (Ribulose bisphosphate carboxylase (small chain) family protein)
- RBCS2B (Ribulose bisphosphate carboxylase (small chain) family protein)
- RBCS3B (Ribulose bisphosphate carboxylase (small chain) family protein)
